Disease: autosomal recessive intellectual developmental disorder 48
Species: Drosophila melanogaster
Database: Alliance of Genome Resources disease annotations
Description: An autosomal recessive intellectual developmental disorder that has material basis in homozygous mutation in the SLC6A17 gene on chromosome 1p13.
Identifier: DOID:0081212
Synonyms: mental retardation, autosomal recessive 48; MRT48; PROGRESSIVE ESSENTIAL TREMOR-SPEECH IMPAIRMENT-FACIAL DYSMORPHISM-INTELLECTUAL DISABILITY-ABNORMAL BEHAVIOR SYNDROME; SLC6A17-RELATED CONDITION
Parent terms: is a autosomal recessive intellectual developmental disorder
Evidence codes: IEA electronic annotation

Associated genes (2):
- CG10804 (uncharacterized protein): implicated via orthology, IEA based on SLC6A17 (Hsa)
- CG43066 (uncharacterized protein): implicated via orthology, IEA based on SLC6A17 (Hsa)
